Organism: Homo sapiens
Source: GenCC gene-disease validity submissions

Genes (1):
- TTC19 (tetratricopeptide repeat domain 19): moderate (autosomal recessive, Ambry Genetics); strong (autosomal recessive, Genomics England PanelApp); strong (autosomal recessive, Labcorp Genetics (formerly Invitae)) PMID:21278747 PMID:23532514; definitive (autosomal recessive, G2P); 1 more

Disease: mitochondrial complex III deficiency nuclear type 2
Identifier: MONDO:0014063
